# Gallbladder Anomaly Congenital

Organism: Homo sapiens
Source: Harmonizome dataset DisGeNET Gene-Disease Associations
Set type: disease
Association: gene-disease associations curated from genetic association studies
Measurement: genetic association by data aggregation from genome-wide association and other genetic association studies

Genes (8):
- DHCR7 (7-dehydrocholesterol reductase)
- FUCA1 (alpha-L-fucosidase 1)
- HOXD13 (homeobox D13)
- LETM1 (leucine zipper and EF-hand containing transmembrane protein 1)
- NELFA (negative elongation factor complex member A)
- NSD2 (nuclear receptor binding SET domain protein 2)
- PLG (plasminogen)
- STK11 (serine/threonine kinase 11)

Link: https://www.disgenet.org/browser/0/1/0/C0266249
